# GOCC_RNA_DECAPPING_COMPLEX

Organism: Homo sapiens
Source: MSigDB 2026.2.Hs, GO cellular component

RNA decapping complex

Members (6):
DCP1B, DCP2, DDX6, EDC3, EDC4, XRN1

Exact source: GO:0098745
